Set: regulation of mesodermal cell fate specification (GO:0042661)
Species: Caenorhabditis elegans
Database: WormEnrichr library GO Biological Process 2018
Set type: genes annotated to a Gene Ontology biological process

Genes (29):
bre-5, ceh-20, cgt-3, daf-4, dbl-1, fozi-1, hlh-1, let-381, lin-12, lin-39, lon-1, lon-2, mab-5, mls-2, oma-1, sel-7, sem-2, sma-10, sma-2, sma-3, sma-4, sma-9, sup-17, sys-1, tsp-12,
tsp-14, tsp-21, unc-40, wrm-1
